Organism: Homo sapiens
Source: Enrichr library Rummagene kinases
Set type: gene sets mined from supplementary tables of open-access papers
Resource: https://rummagene.com/

Genes (38):
- APOH (apolipoprotein H)
- AXIN2 (axin 2)
- CACNG1 (calcium voltage-gated channel auxiliary subunit gamma 1)
- CACNG4 (calcium voltage-gated channel auxiliary subunit gamma 4)
- CACNG5 (calcium voltage-gated channel auxiliary subunit gamma 5)
- CCDC47 (coiled-coil domain containing 47)
- CD79B (CD79b molecule)
- CEP112 (centrosomal protein 112)
- CEP95 (centrosomal protein 95)
- CSH1 (chorionic somatomammotropin hormone 1)
- CSH2 (chorionic somatomammotropin hormone 2)
- CSHL1 (chorionic somatomammotropin hormone like 1)
- DDX42 (DEAD-box helicase 42)
- DDX5 (DEAD-box helicase 5)
- ERN1 (endoplasmic reticulum to nucleus signaling 1)
- FTSJ3 (FtsJ RNA 2'-O-methyltransferase 3)
- GH1 (growth hormone 1)
- GH2 (growth hormone 2)
- GNA13 (G protein subunit alpha 13)
- HELZ (helicase with zinc finger)
- ICAM2 (intercellular adhesion molecule 2)
- LIMD2 (LIM domain containing 2)
- LRRC37A (leucine rich repeat containing 37A)
- LRRC37A2 (leucine rich repeat containing 37 member A2)
- LRRC37A3 (leucine rich repeat containing 37 member A3)
- LRRC37B (leucine rich repeat containing 37B)
- MILR1 (mast cell immunoglobulin like receptor 1)
- PECAM1 (platelet and endothelial cell adhesion molecule 1)
- POLG2 (DNA polymerase gamma 2, accessory subunit)
- PRKCA (protein kinase C alpha)
- PSMC5 (proteasome 26S subunit, ATPase 5)
- PSMD12 (proteasome 26S subunit, non-ATPase 12)
- RGS9 (regulator of G protein signaling 9)
- SCN4A (sodium voltage-gated channel alpha subunit 4)
- SMARCD2 (SWI/SNF related BAF chromatin remodeling complex subunit D2)
- SMURF2 (SMAD specific E3 ubiquitin protein ligase 2)
- STRADA (STE20 related adaptor alpha)
- TEX2 (testis expressed 2)

Gene set: PMC3348545-NIHMS263168-supplement-3.pdf-352-MAP3K3 MAP3K3
Study: PMC3348545
